Organism: Mus musculus
Source: Enrichr library MGI Mammalian Phenotype 2017
Set type: genes associated with a phenotype

Genes (20):
Adra2b Por Bmal1 Ccn2 Dedd Dhcr7 Dlg1 Esr1 Fen1 Fgf9 Gli3 Kcnq1ot1 Lox Mapk6 Atr Nkx2-1 Snx5 Stk40 Tlr2 Zfp521

Gene list: MP:0005631 decreased lung weight
